Signature: HeadandNeck_Sok03_45genes
Species: Homo sapiens
Database: GeneSigDB
Description: Table 3f. Gene Descriptions of HNSCCA(head and neck squamous cell carcinomas)-related genes with P<.001 Novel Genes and Expression Sequence Tags
Tissue: Head and Neck Cancer
Study organism: Human
Platform: affy_HG-U95A
Source paper: PMID 12874079, Table3f1

Genes (38):
- ARID5B (AT-rich interaction domain 5B)
- ATP10B (ATPase phospholipid transporting 10B (putative))
- SVEP1 (sushi, von Willebrand factor type A, EGF and pentraxin domain containing 1)
- PPP1R3C (protein phosphatase 1 regulatory subunit 3C)
- MELK (maternal embryonic leucine zipper kinase)
- LPIN1 (lipin 1)
- KIF14 (kinesin family member 14)
- KAZN (kazrin, periplakin interacting protein)
- CRYBG1 (crystallin beta-gamma domain containing 1)
- ATP8A1 (ATPase phospholipid transporting 8A1)
- DCLK1 (doublecortin like kinase 1)
- SLC7A1 (solute carrier family 7 member 1)
- FRMD4B (FERM domain containing 4B)
- OSBPL2 (oxysterol binding protein like 2)
- GINS1 (GINS complex subunit 1)
- CSTA (cystatin A)
- IL6ST (interleukin 6 cytokine family signal transducer)
- SMAGP (small cell adhesion glycoprotein)
- AQP3 (aquaporin 3 (Gill blood group))
- CBX3 (chromobox 3)
- LGALS1 (galectin 1)
- PFN2 (profilin 2)
- CKAP5 (cytoskeleton associated protein 5)
- KLK13 (kallikrein related peptidase 13)
- VPS8 (VPS8 subunit of CORVET complex)
- DDIT4 (DNA damage inducible transcript 4)
- SASH1 (SAM and SH3 domain containing 1)
- SPOCK2 (SPARC (osteonectin), cwcv and kazal like domains proteoglycan 2)
- ATXN7L1 (ataxin 7 like 1)
- GPD1L (glycerol-3-phosphate dehydrogenase 1 like)
- ABLIM1 (actin binding LIM protein 1)
- PPP1R12B (protein phosphatase 1 regulatory subunit 12B)
- TMEM158 (transmembrane protein 158)
- SCRN1 (secernin 1)
- DHRS12 (dehydrogenase/reductase 12)
- FBXL7 (F-box and leucine rich repeat protein 7)
- LCN2 (lipocalin 2)
- FGL2 (fibrinogen like 2)
